Artibeus lituratus: curated Gene Ontology annotations
Source: UniProt-GOA
Evidence codes: ISS sequence or structural similarity

mitochondrial inner membrane (cellular component, GO:0005743)
- MT-CYB (Cytochrome b): located in, ISS
